# negative regulation of glomerular mesangial cell proliferation

Organism: Canis lupus familiaris
Source: Gene Ontology annotations
Aspect: biological process
Evidence codes: IEA electronic annotation; ISS sequence or structural similarity

Any process that decreases the frequency, rate or extent of glomerular mesangial cell proliferation.

Genes annotated directly (2):
- BMP4 (bone morphogenetic protein 4): involved in, IEA
- BMP7 (bone morphogenetic protein 7): involved in, IEA; ISS

Identifier: GO:0072125
Parent terms: is a regulation of glomerular mesangial cell proliferation; is a negative regulation of cell proliferation involved in kidney development
Regulates: negatively regulates glomerular mesangial cell proliferation
